Organism: Homo sapiens
Source: Harmonizome dataset HMDB Metabolites of Enzymes
Set type: metabolite
Association: protein-metabolite associations by manual literature curation
Measurement: association by literature curation

Genes (34):
MOGAT3, APOB, MTTP, APOE, APOC3, LIPC, CPT1B, APOA5, PLB1, LIPA, MOGAT1, DGAT2, CPT2, CETP, APOA4, MGLL, CPT1A, MOGAT2, SLC27A1, PNLIPRP1, DGAT1, CES1, LPL, PNPLA4, CEL,
LIPE, PNLIP, CD36, PNPLA3, APOA1, P4HB, LIPG, LIPF, PNLIPRP2

Gene set: TG(20:2n6/16:0/20:3n6)
Link: http://www.hmdb.ca/metabolites/HMDB53291
